Compound: Ergometrine
Species: Homo sapiens
Database: DSigDB
Evidence: ChEMBL activity

Targets (1):
- HSD17B10 (hydroxysteroid 17-beta dehydrogenase 10): Potency 31622.8 nM
